# T Helper2 (Th2) cell:Brain

Organism: Homo sapiens
Source: Enrichr library CellMarker Augmented 2021
Set type: marker genes of a cell type
Resource: http://biocc.hrbmu.edu.cn/CellMarker/

Genes (101):
- ACAP1 (ArfGAP with coiled-coil, ankyrin repeat and PH domains 1)
- ARHGAP30 (Rho GTPase activating protein 30)
- ARHGAP9 (Rho GTPase activating protein 9)
- BIN2 (bridging integrator 2)
- BTLA (B and T lymphocyte associated)
- C16orf54 (chromosome 16 open reading frame 54)
- CCR2 (C-C motif chemokine receptor 2)
- CCR6 (C-C motif chemokine receptor 6)
- CCR7 (C-C motif chemokine receptor 7)
- CD2 (CD2 molecule)
- CD244 (CD244 molecule)
- CD247 (CD247 molecule)
- CD28 (CD28 molecule)
- CD300A (CD300a molecule)
- CD37 (CD37 molecule)
- CD3D (CD3 delta subunit of T-cell receptor complex)
- CD3E (CD3 epsilon subunit of T-cell receptor complex)
- CD48 (CD48 molecule)
- CD5 (CD5 molecule)
- CD52 (CD52 molecule)
- CD53 (CD53 molecule)
- CD79A (CD79a molecule)
- CD79B (CD79b molecule)
- CEACAM21 (CEA cell adhesion molecule 21)
- CORO1A (coronin 1A)
- CST7 (cystatin F)
- CXCR3 (C-X-C motif chemokine receptor 3)
- CXorf65 (chromosome X open reading frame 65)
- CYTH4 (cytohesin 4)
- CYTIP (cytohesin 1 interacting protein)
- DOK2 (docking protein 2)
- DPEP2 (dipeptidase 2)
- FCER2 (Fc epsilon receptor II)
- GMFG (glia maturation factor gamma)
- GNLY (granulysin)
- GPR174 (G protein-coupled receptor 174)
- GPR65 (G protein-coupled receptor 65)
- GRAP2 (GRB2 related adaptor protein 2)
- GZMB (granzyme B)
- GZMH (granzyme H)
- HCST (hematopoietic cell signal transducer)
- ICAM3 (intercellular adhesion molecule 3)
- ICOS (inducible T cell costimulator)
- IKZF1 (IKAROS family zinc finger 1)
- IL10RA (interleukin 10 receptor subunit alpha)
- IL12RB1 (interleukin 12 receptor subunit beta 1)
- IL18RAP (interleukin 18 receptor accessory protein)
- IL2RB (interleukin 2 receptor subunit beta)
- IL2RG (interleukin 2 receptor subunit gamma)
- IRF4 (interferon regulatory factor 4)
- ITGAL (integrin subunit alpha L)
- ITGB7 (integrin subunit beta 7)
- JAML (junction adhesion molecule like)
- LCK (LCK proto-oncogene, Src family tyrosine kinase)
- LSP1 (lymphocyte specific protein 1)
- LTA (lymphotoxin alpha)
- LTB (lymphotoxin beta)
- LY9 (lymphocyte antigen 9)
- MAP4K1 (mitogen-activated protein kinase kinase kinase kinase 1)
- MS4A1 (membrane spanning 4-domains A1)
- MYO1G (myosin IG)
- NCF1 (neutrophil cytosolic factor 1)
- NCF1B (neutrophil cytosolic factor 1B (pseudogene))
- NCF1C (neutrophil cytosolic factor 1C (pseudogene))
- NCR3 (natural cytotoxicity triggering receptor 3)
- NKG7 (natural killer cell granule protein 7)
- P2RY10 (P2Y receptor family member 10)
- P2RY8 (P2Y receptor family member 8)
- PARVG (parvin gamma)
- PDCD1 (programmed cell death 1)
- PIK3R5 (phosphoinositide-3-kinase regulatory subunit 5)
- PRF1 (perforin 1)
- PSTPIP1 (proline-serine-threonine phosphatase interacting protein 1)
- PTPN7 (protein tyrosine phosphatase non-receptor type 7)
- PTPRC (protein tyrosine phosphatase receptor type C)
- PTPRCAP (protein tyrosine phosphatase receptor type C associated protein)
- RASAL3 (RAS protein activator like 3)
- RHOH (ras homolog family member H)
- S1PR4 (sphingosine-1-phosphate receptor 4)
- SASH3 (SAM and SH3 domain containing 3)
- SELL (selectin L)
- SIRPG (signal regulatory protein gamma)
- SIT1 (signaling threshold regulating transmembrane adaptor 1)
- SLAMF1 (signaling lymphocytic activation molecule family member 1)
- SLAMF6 (SLAM family member 6)
- SNX20 (sorting nexin 20)
- SP140 (SP140 nuclear body protein)
- TAGAP (T cell activation RhoGTPase activating protein)
- TBC1D10C (TBC1 domain family member 10C)
- TBX21 (T-box transcription factor 21)
- TIGIT (T cell immunoreceptor with Ig and ITIM domains)
- TIPE2 (TNF alpha induced protein 8 like 2)
- TMC8 (transmembrane channel like 8)
- TNFRSF8 (TNF receptor superfamily member 8)
- TRAC (T cell receptor alpha constant)
- TRAF3IP3 (TRAF3 interacting protein 3)
- TRAT1 (T cell receptor associated transmembrane adaptor 1)
- TRBC1 (T cell receptor beta constant 1)
- UBASH3A (ubiquitin associated and SH3 domain containing A)
- WAS (WASP actin nucleation promoting factor)
- ZAP70 (zeta chain of T cell receptor associated protein kinase 70)
